# INTS3 (integrator complex subunit 3) (part 2 of 2)

Organism: Homo sapiens
Source: TFLink, small- and large-scale evidence

Targets, continued:
PRPSAP1, IRAK4, EP300, ZBTB37, ERBB2, SRP68, MTRES1, LRRC46, ATXN10, TCF25, BLTP3A, WTAP, FTSJ1, MYL6, UGDH, SNAPC3, SLC38A10, SUMF2, THOC1, RGL1, BAZ2B, DMAC2, ANKRD52, CDCA4, MPC1,
DNAJC1, DDX46, MAN2A1, UBE2R2, AGA, TMEM14A, CSDE1, ADO, HSPA1B, IDH1, ELL, GPHRB, SERP2, RRM2, SNRPD1, ZNF281, PNO1, SLC35E4, ETF1, CASP2, TIGD1, ATG9A, ACER3, GUCY1A2, DDX39A,
SRSF1, ZNF639, TPI1, ATF1, PPOX, GPBP1L1, CFL1, NCAPD3, ZNF764, NUDT22, CACHD1, PPP1R21, SRA1, RAB28, GTPBP10, YTHDF3, CCDC121, MSX1, PICALM, BRCA2, PITPNC1, SOX12, NPIPB2, ACOT13, NR2C2,
PAPSS1, ZSWIM3, FAN1, CCDC90B, GNAI1, POLR2I, ADAM10, PLS1, DHX29, BBS2, ZNF346, SDF2L1, DEPDC5, STARD4, DKC1, MRPL49, RABIF, ARAP3, GPR161, PANK3, IFRD1, AKR1D1, SLC26A6, IFT25, SERP1,
ELP3, RAD1, UTS2B, WDR47, TBCCD1, ANKRD11, IMPDH2, HSPA5, ATG16L2, MVD, CGAS, CFAP298, CCT7, CDKL1, NUS1, MCTP2, MSTO1, OGFOD1, BTF3, BLOC1S5, PNPO, TBL1XR1, ZNF205, GAN, AMER1,
PIGBOS1, TBC1D12, USP4, ZNF777, BZW2, CLDN12, SLC9A7, ATG3, RCL1, ZNF579, ZNF274, MNAT1, ROPN1L, PTBP1, ABCC10, CHUK, CNPY3, MCM4, TMEM129, ADAM11, THRAP3, NAGLU, USP45, C1GALT1C1, PPP1R35,
RAF1, RPS3, FPGT, COQ5, ZCCHC7, DNAH11, TMEM123, ZNF514, FEN1, SFXN3, PJA2, PPM1J, VASP, CEP63, TAF10, MAP3K8, TRNAU1AP, LYST, MTO1, MRAS, SLC20A2, SLC35G1, FDXR, LOXL3, UQCRC1,
PPP3CA, FAS, TMEM59L, COMMD6, ZNF264, KPNA5, TLE4, MYADM, AHSA2P, USP5, PTPN23, RARS2, SSR4, MRPS7, TNK2, TIMCC, TRIB1, TRIM2, INSIG2, MTHFD2L, HEXD, BOLA1, ALG12, DYRK3, RRP36,
FOXK1, YTHDC2, DMAC2L, TUBD1, CRAMP1, MANEA, CCDC107, EIF3A, GGCX, ZG16B, CNOT7, ZBTB41, TRIP4, PPIC, CDK13, NUP93, ADD3, ACYP1, CNOT11, FAM222B, BTBD10, NEK11, ANKRD40, PIK3R2, ATG7,
KLRG1, TBCE, HUS1, EFNB1, ZFP69, VEGFA, VPS26A, TAOK1, HDLBP, LEMD3, MIF4GD, HEXIM1, RNF103, ACTR10, RBKS, SLC30A4, PPIE, ATP5F1B, KIF18A, FASN, WDHD1, NTAQ1, RPS6KA4, ZNF250, OXSR1,
N4BP2L2, POC5, MRPL57, CRCP, LMO4, TLE2, HPS3, YTHDC1, BRD9, TMEM63B, SMIM14, LAMP1, EFCAB13, MRPL17, NDUFA7, ZEB2, ALG11, SLC30A1, C5orf22, ZNF142, CSE1L, EZH2, LRRC42, PMEL, ZNF689,
HYAL1, ZNF300, PLCG1, HOOK1, AKAP10, PRKAA1, IMPACT, HP1BP3, POLA2, NCAPH, LRATD2, NAA40, DDX59, CDC14B, USPL1, CACTIN, RBPJ, ZNF619, CACNA2D4, YAP1, NCOA6, TMUB1, MOAP1, NASP, PRKD3,
CIB1, VPS26C, SPATA13, NUFIP2, DEDD, ATOSB, SPPL2A, TOP1, COX20, GPR146, TNFSF9, VPS35, MTHFS, TAOK2, AMDHD1, PRKACB, PIK3C2B, RESF1, HIVEP3, ERVK3-1, H6PD, PFDN5, PIR, UBR2, IFT27,
HIF1A, FOXL2, WRAP53, ENTR1, STOML1, TADA1, PEF1, USP24, DDX39B, SEC31A, POLR1A, LRWD1, CACNG8, PPA2, MRPL33, CNIH4, CHEK1, SLC22A5, SFMBT1, KHK, ANKMY2, ZNF181, ZNF321P, GAS1, ZNF384,
ARMC8, KIF4A, OSBPL10, TIMM23, HECTD3, SF3B6, BAMBI, TFEB, PBX1, DAG1, RNF187, PRMT1, SSBP2, NADK, MRPS27, IZUMO1, CAST, TTC17, GALNT11, RAB5C, ADARB1, PDS5B, ECE2, BAP18, DCAKD,
RPS5, TGFB2, PLPP5, KDM2B, EID1, TAF2, GRB10, GART, RAB35, DDAH1, SMARCC1, TRUB2, ARPIN-AP3S2, MLH1, MRPL2, TTLL5, PCOLCE, MRPL1, TRIM3, PRMT7, B3GNT5, SLC39A7, SRCIN1, AIFM2, WAS,
DDIAS, CLTA, KIF1B, PSMA1, NOTCH2NLA, CLN5, CASP9, PLSCR3, SCNM1, GPHRA, PRDM15, SUMO1, ZNF236, FAM107B, MASP2, MAP3K1, TRAPPC14, KLF6, MGST1, NRSN2, MED31, PTRHD1, CDNF, ZNF616, ANLN,
RBM8A, MED25, WDR1, PTGER4, PDSS2, KCTD15, BTG2, SPIN4, ZBTB1, GABPB1, COMMD5, TNFRSF19, RPL27, PFKFB3, NOPCHAP1, MAGI3, H2BC26, GALK2, CAPN15, LHX6, TSPAN17, SEC63, PSME3, FADS2, PSMD7,
VWDE, ISG15, EMP2, TOR1A, SMG1, AEBP2, DGKE, DIO2, PHB2, BIRC6, DNAJA3, TOMM20, GEMIN2, CDHR3, RO60, VIM, MBD4, MZT1, GMPPA, PSMC3IP, MAP2K2, HBS1L, ZNF581, BCL7B, CTNNB1,
NOSIP, BICD1, METAP1, HOXD9, FNDC3A, MLLT6, TEX264, GLB1, ELFN2, STARD6, EBF1, GALNT1, MNT, DLST, SMTN, TMEM256-PLSCR3, LZTS3, WDR62, EIF3B, ATP6V0C, TMEM63A, NBDY, PRR7, COPS5, NPM1,
PLPP3, MORN5, AP3D1, HSPA4L, NAV1, GPATCH3, ABHD4, EEF1E1, RTN2, SIM2, DTL, SLC25A11, FANCC, SP2, GIN1, PI4KA, SIRT3, KLHL7, SEPTIN10, L2HGDH, STAMBPL1, JMJD7, WDR33, POLK, OLFM2,
SNX13, TICAM1, AP2S1, ZNF846, VIRMA, KDM5A, PMAIP1, HNRNPUL2, PTCD1, BKGD, FAAP24, MED14, G3BP1, KIF13A, CLK1, TMEM65, ZDHHC9, ZHX3, ASPSCR1, NFYC, CD82, MAP1LC3B, RAD18, MESD, ABI1,
VIPAS39, NEU1, ESR2, RPF2, CHD8, EPB41L5, RAB3GAP2, ZDHHC18, WASF2, ATRIP, PMS2, NMNAT1, DNAL1, POLR1E, FAM135A, ZCWPW1, ADARB2, MIR1915HG, DCPH1, KLHL9, GTF2E2, TNKS2, CSNK1A1, MRPL34, PQBP1,
SUPT20H, DAGLB, ERH, COX15, PDCD2, CFAP52, DDX11, TIMM23B, CRY1, BAG3, GKAP1, ST7, BPTF, ACOT8, RHOBTB3, ZNF488, NFATC2IP, SLC25A24, ARNT, FBXO4, SSX2IP, APOLD1, DIMT1, METTL4, SEC61G,
MTMR9, NDUFB5, PSMD12, ATP23, PCLAF, ALYREF, GK5, WARS2, F11R, DBP, PHIP, RRAS, ELOVL1, THAP8, SLC17A7, USP1, TMEM51, RUVBL1, DICER1, PIEZO2, TMSB10, AMOTL1, VPS41, WDPCP, NLRX1,
EIF5, KDM8, CCDC186, MYH10, TIMM29, SPAG9, PKM, STK32C, ZNF267, SMARCA4, OSTF1, SUGT1, DONSON, TPM2, EIF4G2, CYB561A3, TTC3, SSR1, ZNF552, TNNI3K, PER1, TRIM32, MMP28, ELP6, ADIPOR2,
TFAP4, TIMM17A, RHOBTB2, AP3S2, HS6ST1, FZD1, AMD1, AMFR, ZNF786, CTNS, GON7, STX2, RTCA, ENO3, EAF1, SLC25A4, CFAP57, CCDC40, RAB3IL1, GRAMD1C, GNL1, PTGES3L, DHX8, AMACR, RUMY1,
ARL6IP6, SLC35D4, ULK3, MIB1, TRA2B, MOCS3, GSK3A, MEIS3, SDC2, HSD17B11, ZNRF3, MPZL2, VBP1, SRD5A3, ZNF320, HPDL, MCUR1, SOWAHC, LRRC14, MATK, NUCLEOLIN, SPOP, HLF, ICMT, COP1,
ENDOD1, CDKL3, IKBKE, HOXD11, IER5, TMEM94, POLR3K, OS9, SNX14, MED19, TRA2A, GPKOW, MOCS2, KDM4A, FAR1, ZBTB21, RUBCN, ZNF7, PRP4K, AKIRIN2, ATP2C1, ZNF546, SCAF4, RNF139, VPS13B,
ARHGEF9, NFAT5, KLHL2, PDCD11, TATDN2, ARAP1, ARL8A, CLNS1A, UPF2, ARF4, HSPD1, NUDT1, THUMPD3, SFPQ, SZT2, C19orf48P, ABCB6, FOXK2, CENPM, GPI, GNB4, ERI1, GMNN, PIP5KL1, ODR4,
JAK1, IST1, FKBP2, NICN1, ACAA2, TRIT1, CRELD1, ZNF273, PRMT5, HSPA13, TRAPPC8, LTA4H, SKI, ILKAP, COL4A2, ZWINT, NAA15, HESX1, VPS37A, WBP4, PISD, HSPH1, MRPL35, TRIM68, SNRK,
NUDT5, PLXNA2, ISL2, LRCH3, TRPM2, ANKRD29, MTRF1, SYAP1, MRPS21, GSTM3, WWTR1, DSN1, KCNIP2, COA5, SLC25A17, RREB1, PIP4P1, ABR, RAB42, UTP25, PALLD, UROD, POLD3, RGS2, ANKRD54,
PLGRKT, KIF11, ARID4B, NMD3, PRPF38B, UNC45A, MEAF6, ATP6V1C1, E4F1, ZBTB44, CASD1, RELCH, SCO1, TMEM216, OPA1, DNAAF9, CEP55, SORD, SLC18B1, GFPT1, USP40, KIAA0753, POLH, TNIP1, ANKRD27,
NSUN2, TIMM10B, NDUFA3, MGAT1, YY1AP1, USP54, TXLNG, NDUFAB1, SOD2, SHOC2, ABHD16A, SRSF6, ITPR2, HNRNPLL, RPS6KC1, EXOC7, ZC3H18, ZC2HC1C, ATF3, BAG6, WHR1, PHLDA2, RFX7, GATB, CD2BP2,
DENR, LIG1, POLG, PPP2R5D, MARS2, TMEM135, RAB40C, TRPS1, DUSP18, MKRN2, HES1, GALNT12, TEAD2, YIPF6, TRERF1, TBC1D16, RHPN1, DTD2, SIX1, PIP5K1A, CALR3, EIPR1, RGS5, USP3, HINT2,
ZC3H12C, RAB27A, CACNB2, TOP3A, PPP1R2, CHRNA9, C2CD5, DNAJA2, STIM2, FZD9, NARS1, ANXA6, TARS2, ZMPSTE24, SNAPIN, UAP1, AKAP1, BAK1, MTFR1, C9orf72, INPP4A, LRP6, BAHCC1, CREB3, REV3L,
GDF9, CHCHD5, KDM5C, PCMTD1, NUCB2, PPP2R5A, TULP3, TCP1, THAP9, FBXO33, PRKAR2A, ZNF670-ZNF695, BTG1, CCT6B, NSMCE4A, TMEM192, COASY, FAM228B, RAB3D, MIX23, FAHD2A, YTHDF2, IVNS1ABP, FADS1, UBE2M,
HADH, SSNA1, FABP3, ABHD17B, GPATCH4, C16orf95, VTA1, GPRC5C, PAK6, ODAD1, DUT, GIPC2, ATP1B1, AJUBA, PRPF18, NDUFAF6, MIIP, PPP2R5E, CHTF18, KLF10, GMEB1, MTHFD1, TUBGCP5, NF2, RASL11A,
ZZEF1, SMC3, PNKP, USP20, HYOU1, CD9, NRP2, ESYT2, SMAD6, CPNE2, ECPAS, OSBP2, PSMA2, TJP3, FZD3, LMBRD1, VPS36, ERGIC1, DHODH, ZNF852, KANSL1L, AMMECR1, C9, PPP4R3A, CREB1,
CARD10, MTERF3, ZNF765, ZNF160, CMC2, GTPBP1, NMI, PIGN, HDAC3, DUSP12, SCYL3, RFK, C18orf21, TMEM14C, LAMTOR4, DCAF17, MRPL19, HYKK, GDAP2, FUZ, LRIG3, USF1, DCLRE1C, TCF19, ELP2,
LYSMD3, ILK, KLHL36, WDR37, H2AC25, PPIA, KANSL2, ENAH, ARHGAP10, ZNF688, TRMT61B, PPM1F, WAC, TARDBP, SHC1, CPSF3, PSMC6, PPME1, FDFT1, CWC27, RRS1, GAREM1, TRMT10A, ARPIN, MOSPD1,
SCO2, EIF3J, NES, HACD3, HDHD5, ZNF627, AKAP9, SUCLG2, MMS22L, ZNF18, BRWD1, EIF4ENIF1, MCM5, PRMT9, IFI27L1, UBA2, CUX1, TFE3, RNF185, ZNF41, MYBL1, TAF5, LIN37, HMGCS1, SETD4,
NRBP1, UTRN, CITED1, PARP4, PPIH, BEAN1, POLB, SLC27A4, NOP16, MTF2, ZNF865, EED, EP400, MELK, ALKBH7, CCND1, EIF2AK4, ING2, PIF1, LIAT1, TPX2, MTX1, AURKA, KIAA1143, RGS10,
INTS6, MEIS2, ZAR1L, NCOA7, NIBAN3, ANKLE2, UBE2J1, CCDC78, C9orf43, MED13L, RASA3, TFCP2, AGPAT1, DNAJC25-GNG10, IVD, NUDT12, LRRC49, MCM7, DST, CPS1, TRAPPC2B, CPAP, TFRC, RHOBTB1, ANKRD31,
RIC8B, SPTBN4, RPS12, NFKB1, HMGB2, SETMAR, TSNAX, REXO2, RAD21, IRX5, RNF43, PLXND1, MCAM, STAT3, ATP8A1, CNTLN, RPS9, UBXN7, LGALS3BP, SPHK1, CBR1, PRKRA, IGHMBP2, CMBL, SLC35F6,
C1QL1, ANAPC4, NCK1, ORC3, ZNF691, BNIP1, SLC39A14, FBLN2, EAF2, SETD9, WASHC4, ZNF136, JMJD1C, PTPN12, SPIN1, BTBD2, SLX9, CCHCR1, EXO1, CCDC112, SEC24D, SELENOS, GOLGA2, MPDU1, TRAF5,
DPP9, SMIM15, ADK, ARL2, VWA7, DDIT3, ANKZF1, NME6, PGBD2, MAN2A2, GSN, DNM3, ATP5MJ, RFX5, USP22, NRTN, DMD, TCP11L2, STON2, CDC37, PRPS1, JOSD2, ZZZ3, LRRIQ3, NDUFB2,
AHNAK, SNRNP40, RAD54B, SLC10A7, JAK2, GNAT2, UQCRQ, DUSP11, POP1, TNFRSF10B, RBM34, RNF167, SLC67A1, MGLL, TCEAL9, NAP1L4, BAG2, FAM53C, SMARCA2, MBNL1, RBMX2, TBC1D5, RBM23, RSRC2, FBXO21,
DRAM2, ZNF543, ZMYND11, COG5, ADISSP, KMT2C, RSU1, SH3BP5, QKI, SPATS2L, SRXN1, SS18L2, CNDP2, FPGS, ITGA2B, UBN2, ZNF576, IMPDH1, ZNF670, ERG, ADCY7, MED30, MTCH2, LMAN2, DTWD1,
MRPL44, KGD4, USP48, PPP1R15B, ENTPD7, EPM2A, SAMM50, SC5D, TTC32, CARD19, CEBPB, NELFA, MRPS18A, MYO9B, RPL7, TMCC1, AP3B1, NHEJ1, UBA1, PEX19, PRPF4, SDHD, RBM4, CAMSAP2, TIMM8B,
SRP19, TMEM138, UBL7, FN3KRP, UQCC6, SHBG, LYSET, SLC25A44, ZEB1, BFSP1, PARVB, SLC38A6, USP21, PPP1R12B, TOR4A, TCF3, MRPL32, PSMB7, H2BC5, CRELD2, DTNB, PPP1R7, ZNF544, ZNF44, FAF2,
SMURF2, UTP3, DCLRE1A, EHD4, BCLAF1, SRCAP, ELF1, COG6, WDR25, TMEM231, SGTA, ERI2, UPF3A, CEP70, TGOLN2, NKIRAS1, FDX2, PPP1R3D, MATR3, UBAC2, ARHGAP21, XRRA1, DUSP6, APC, C3orf52,
CCDC106, HDAC1, NMT2, GVQW3, FAM43A, PRPF40B, THYN1, ZNF524, SLC35D2, SMAGP, BCDIN3D, HEATR5A, PLAC8, SAAL1, NTN4, HJURP, CDK17, HACL2, PITRM1, RFT1, TOMM5, IGF2BP1, CNOT6L, PFN2, ANAPC10,
WDR89, CTC1, FLII, KANSL3, WWC2, MYZAP, ARMC5, PRORP, RPS8, CTSA, ZNF383, MAP3K5, CRTC3, GCC2, TMEM161A, HDAC4, UGCG, CTSV, CCDC7, BSDC1, CCNK, SLC47A1, H3-3A, SYNCRIP, RPS6KA3,
METTL25B, CHORDC1, SLC31A1, WIPF2, PEBP1, BANP, FAM8A1, NAGK, XRN1, FAHD1, ABHD14B, ZNF521, ASTE1, REXO5, PGRMC2, FAM216A, ZNF598, MAPK9, CCDC12, HSP90AA1, PEX1, ZNF830, NEURL2, APOBEC3B, TMEM106C,
DLG4, STRN3, ANAPC1, SCAND1, NARS2, LRBA, SRM, KDM7A, CNP, REEP5, HHEX, IER3, SLC25A39, HSPB7, MFAP3L, AKAP13, RING1, NAPA, CORO7, TTC21B, RNASEK, CCDC47, TSC22D2, RPL22L1, SDC4,
AMIGO2, ASTN2, EHMT1, ACAT1, BPNT2, APH1A, ARK2C, ELAVL2, MBD6, PUS7L, TP53I3, WWP2, TRABD2A, PRRG1, SAR1A, CDH24, POMGNT1, RND1, TSKU, CEMIP2, MORF4L1, HSD17B10, NCOR2, CYTH3, GTPBP6,
SGSM2, CISD2, PPP1CC, EEIG1, ARL1, PKD2L2, CCDC83, HINT1, CCR3, COG4, DXO, IL6ST, EXOC3, CCNE2, POLD1, ARHGEF19, AIDA, SERPINI1, DLAT, NDC80, SMUG1, FAM117B, SUPT6H, CPSF1, VPS51,
USP6NL, ISCA1, DNAAF19, PPP6R2, SLC22A15, ITGB3BP, LHX4, ZNF25, SLC9B2, YWHAH, RSL1D1, TPM3, OSBPL3, SIL1, SQLE, TMEM8B, TMEM70, SMCHD1, GMFB, PIMREG, ABT1, KHNYN, SMG6, HBEGF, HPCAL1,
BRAP, CMSS1, TMEM18, DNASE2, TIMM10, IL1R1, NUDT21, BLOC1S5-TXNDC5, TMEM256, INO80E, POLR2B, CKAP2, PRR19, ABHD11, CYB5R5, AXL, ELAC2, DAB2, VARS1, FAM114A2, LENG1, SCAMP1, PCBP4, MUS81, BIN1,
MCM3AP, NFE2L1, USP15, GGN, RDH11, NRP1, PEX26, TOP2B, SEC14L4, ADAMTSL4, TRAF2, SDE2, APMAP, THOC5, EXOSC10, SSBP3, SRSF8, HMOX2, PABIR2, RPL36AL, ACACA, SMYD2, BCL3, ACADVL, EPM2AIP1,
RGL2, ZNF197, POLR1C, NQO2, TXLNA, SLC49A4, SNX29, TAFA2, GTF3C1, ADCK2, LOX, FTSJ3, ORC5, STAT5B, FNIP2, ACTR6, MTHFD2, KANK1, FHL2, DDX42, NOC3L, NAALADL2, DGKD, ZNF564, WDR3,
PIGP, FYTTD1, PITX1, COLGALT1, CCDC163, BRAT1, MAP4K4, BOD1L1, CCDC77, MAP2K6, SCAMP2, NOP2, GTPBP8, TMEM161B, TXNRD2, SIRT4, NAA80, AP1M2, CCDC22, KLHL18, ASL, VAMP3, NRARP, MTAP, CORO1C,
ATIC, ETV4, PIH1D1, ECI2, GRHPR, PDIK1L, ZNF32, INKA1, INO80D, SYNRG, RBM14, CEBPG, FRG1, SZRD1, GADD45B, BAZ1B, DKKL1, MCC, RNF214, CEP57, CAPRIN2, SHB, PDE7A, DSE, SIX5,
HSPA1A, ZNF106, TPD52, HECTD1, OCIAD1, GNAL, SPRED2, FERMT1, PFDN1, RBBP5, RAB8A, TFIP11, EMC7, MLLT10, EIF1, PKP2, PCK2, GPD2, SPATA17, LGR4, RMC1, CARS1, URM1, ZC3H10, REL,
CLBA1, USP37, RNF220, FBXL4, RTL6, TPM4, OLA1, SNRPD2, ATP5PO, SLC6A9, ROBO1, BYSL, RNF181, SWI5, ASNS, NBAS, NANS, CBARP, UXT, STIL, SOCS7, SEC14L1, GGA1, WDR76, BCORL1,
RB1CC1, BABAM2, RECK, MMRN2, C11orf71, TSSK3, TRMT5, SENP6, CZIB, IP6K1, ITPR1, PGF, PDK4, TMEM131, RUNDC3A, TLE3, CAPN10, MFAP3, ANKRA2, TMEM101, VPS37B, SNX5, SLC38A1, VAMP1, C4BPB,
NOL11, TNRC18, SKA1, CNOT1, ZBTB18, RAB21, CCDC148, HSH2D, NFATC2, ADORA2A, DYNC1LI2, RPL7L1, ARMC2, BUD31, AGBL5, ALG8, NIFK, ATP6V0A1, MASTL, DEGS1, ANKRD17, TATDN1, RSBN1, CCDC88A, FASTKD2,
ARIH2, FHIP1B, SPATA24, POGZ, CIAO2B, SMPD2, NNT, GPATCH2L, SRGAP2, CDT1, DRG1, MAX, TMEM39A, PCBD2, BUB3, CHPT1, CAMK2G, MLEC, CNNM3, MAN2C1, MCL1, DUSP16, RNF31, PRRC1, SDHA,
YBEY, CFAP97D1, MTR, MPP7, DDX31, HNRNPUL1, PTAR1, RSBN1L, ANAPC13, UBTF, HLTF, FGFR1OP2, FCHO2, GOLGA4, DROSHA, IL5RA, ZBTB38, KPNB1, FAM229B, NUDT19, HAGH, PPP3R1, ANAPC16, CLRN1, LBR,
TM4SF1, TXNRD1, ABCF1, AHSA1, SMIM20, TIMM8A, LRRC40, WRNIP1, CC2D2B, BMPR2, DYNC1LI1, USB1, FBXO43, NPRL3, ATP5MK, FBXL14, FBXL17, CPAMD8, TPP1, H2BC4, NACC2, C1orf74, SINHCAF, PPA1, USO1,
IDH3G, ERP44, AP2M1, PSD2, CDCA2, DGAT1, FAM76B, TUSC1, EPS8L2, KHSRP, KMT5A, MRPL52, DDX23, GLI1, PLEKHG3, NDUFV3, CRYL1, ABCD1, DPF2, DNAH7, TACO1, NUDC, UBE2Q1, CKS1B, ACTR5,
ECH1, NR2F2, RTTN, PPP6R1, ZBTB4, C2orf92, FICD, SNF8, MED20, PBX3, RWDD1, RNF38, ABHD5, MSL2, ITPRID2, PPP2R1A, SDC1, RABEP1, TXNDC9, SEC22A, GTF2H5, NIPBL, BLVRB, DYNC2I2, SLC29A2,
RIC8A, ITM2B, ARMH3, PHF5A, TAF8, PARP9, GATAD2B, CXXC5, DYNC2LI1, XKR9, PPARA, TUBG1, MPV17, CYP26B1, POFUT3, PUS10, C15orf40, ISCU, MAP2K5, SLC35D1, DPY30, TBC1D9B, SLC39A1, ABHD14A-ACY1, RPS3A,
CCND3, METAP2, TSR1, FOXP2, ITPKC, ANXA2, MTRFR, GGPS1, CCDC59, DGAT2, LEO1, DCAF11, AK4, ASCC1, FBXO11, INTS14, GRPEL1, FIGN, SAP18, DOCK9, BLMH, MIEF1, WDR44, RPL41, PEX14,
SWT1, COX7A2L, IBA57, ZSCAN31, TARBP2, CORO2A, NDUFB11, SUOX, LYRM2, PXT1, NFRKB, CKAP5, NUP133, CKS2, MRPL12, IRF1, FAM91A1, C1GALT1, SLC7A6, ASXL2, MAP2K3, GINS4, ZNF547, BRD3, STARD9,
SLC27A5, TMEM184A, MAP3K21, SDF2, PSMD5, SGK3, PSMG1, PTGR2, ST20, CD276, MRPL47, DBF4B, ATP7B, LYPLAL1, PKP4, BBS7, ICAM1, ZBTB3, MTERF2, CD300LG, RNF6, STOML2, PFKL, GGCT, DIPK2A,
CCDC57, PCGF2, RABAC1, MDGA1, OAZ2, CAB39, MRPS22, EXOC8, M6PR, SNAP29, BCAS3, SLC50A1, FBXO17, MON1B, BICC1, BIVM, PAK1, BPNT1, MRPL36, LIMCH1, PANK4, DMGDH, ZNF407, RELB, PARG,
HMGCR, ARHGAP5, HSPB1, SMYD3, KIAA1958, NR4A1, BRAF, CDKN1A, POLR3C, ATP13A1, MOGS, PTP4A2, RNF7, EME1, TFB1M, TP53I13, ELAC1, TAF1, ZMYND19, MIS12, EMC6, NDE1, SERPINB5, CCNG1, EPC1,
AP3M1, HSPE1, NFKBIA, MEAK7, SPG7, STX16, RAD51D, ATP1A1, RNF146, ZNF761, ZNF101, ONECUT2, TMEM116, ATM, SDHC, HEXIM2, ADI1, MIDEAS, TMEM242, RRP15, MPZL1, LACTB2, CENPH, FBXO42, CUL4A,
SEC11A, ZNF487, ATP6AP1, OSCAR, LTO1, NDUFB8, PIGG, RPS4X, RAB4A, AMN1, NRN1, CPSF6, RTF1, WBP2, ZNF430, JUNB, TMEM91, PSIP1, CCDC125, ZFYVE16, TMEM184C, CBFA2T2, ITGA3, AFG1L, C1QTNF6,
ATXN2L, RHEB, SEH1L, DCP1A, PPP4R3B, CCDC80, PLEC, SLC16A3, ZNF286A, SEPTIN9, FAIM, KLC4, CIAO2A, STIM1, DHX30, MGME1, SH2D4A, ABLIM2, KATNIP, ROGDI, MNMIP1, FOS, SMCR8, PPP1R3C, S100A4,
SAMD11, CDK5RAP2, DNA2, METTL15, ZNF200, VAV2, BRK1, ETFB, HNRNPUL2-BSCL2, PLK4, CDYL2, NCOA4, ARID2, ZIC2, ZNF451, RXRB, NUP155, ATE1, HTRA2, SSR3, NUP160, ETFA, RUSC2, TASOR2, ZNF449,
UCHL5, RAPGEF3, DECR2, TMSB4X, SAMD8, CEP152, WDR75, MGAT2, MIS18A, ST6GALNAC2, CDKL5, COMMD3-BMI1, FAM174A, P2RX6, SLC7A6OS, ABHD6, ZNF45, NAXE, TRPT1, GTPBP3, NFIL3, KIAA0513, TMTC4, BLOC1S2, KLHL24,
STAU2, ZNF507, DNAJB14, PRKD2, SRP9, KLF4, TTC27, RBMX, JTB, TLN2, RHOT2, DRC4, SERTAD4, MGRN1, AGBL3, SAXO6, AIF1L, ODAD2, WDR53, MT1X, TSEN2, RMDN2, NFIB, COPS3, CARD8,
CHMP2A, MAB21L3, LSM4, IL17RE, AAMDC, HNRNPH1, ZFP36L1, FAM234B, GOLM1, ELOF1, CUTA, PWWP2A, RPL28, MIF, ZFAND3, TMT1A, PTPN1, LPIN3, RBM10, FKBP3, ANAPC7, TOMM40L, SPATA20, ETFRF1, LHX1,
SNX24, ATXN2, CCDC24, SNAPC2, SLC10A3, SMC4, CCDC117, SH2D3A, TAF15, ACER2, CHD7, RPL26L1, ABCE1, PPFIBP1, ANKIB1, ALS2, P3H1, METTL23, TMEM185B, MEGF9, SAMD4B, HASPIN, LRP8, SLC8B1, ANKRD28,
MRPS17, MON1A, SCFD1, TSGA10, EGLN3, SAXO5, GRAMD1A, NME3, USH1C, ZNF629, PXDC1, LRRFIP2, GLG1, CCM2, NCAPH2, GINS2, ACADSB, FAM53B, EPS15L1, MRPS18B, QARS1, LUC7L2, HEY1, OXR1, DPM1,
GDF15, ATP6V1H, TMEM248, ZBTB11, ALDH1B1, DCAF6, ABHD2, SPTBN1, MED26, PATZ1, RAB11A, C4orf36, NCOR1, MOB1B, TRMT112, RANGRF, FAM133B, BBS9, ESPL1, CDC25A, LZTS2, CYB5D2, TTC14, GDPD1, INTS2,
DYNLT2B, ZNF395, ZNF260, SDHAF1, TTC9C, PRNP, OSBPL1A, NSUN4, ZNF398, LIG4, VAMP8, ARFGEF2, TMED7, ARHGDIA, BBIP1, LMF2, FANCA, TAP1, ELOC, ARRDC3, INTS15, GDAP1, MYNN, CBX3, COG7,
POLE3, ZNF710, RAB5IF, KLHL20, NIPSNAP2, ELK4, CAMKMT, CD46, KRT80, XBP1, HDGF, INTS7, ITM2C, POLE4, EP400P1, NR3C1, CWF19L1, SUCLA2, BCAS2, SLC35A3, IQCB1, BBS12, DERL2, ZNF621, DDHD2,
LMNB1, ATP11A, GLCE, FAF1, RIPK2, NTPCR, GPATCH2, LIN54, TMA16, VPS50, SENP3, ORMDL1, ACAP1, PLTP, TSPAN4, ANKRD18B, NBPF1, COX6B1, GPSM2, ZNF292, ARHGAP26, CKLF-CMTM1, LMNA, RPL37A, ERF,
PACSIN3, PIGV, FOCAD, TBCA, CYP39A1, ZYG11A, TRIM35, MPHOSPH9, ACACB, LATS2, AKTIP, GTF2H1, PARL, POFUT4, SH3BP5L, RPL23A, TENT2, TRIM38, RAB31, NOL3, CBX7, PPP1R3F, GEMIN5, NGRN, ID3,
TRIM11, RTN3, NEURL4, ZDHHC1, CYB561D2, MEF2A, DRAM1, OBI1, FBXW2, TYW3, RTL8A, HERPUD2, COX6B2, TAF11, CCDC88B, MCRIP1, PLCXD2, PPP1R10, DNAAF10, HERC3, SH3KBP1, DUSP3, TBC1D7, SLF2, RPL36A-HNRNPH2,
MRPS34, TMEM169, H2BC18, CALCOCO1, UBR7, ITSN2, TDRD3, H2BC21, MMUT, ART5, HIF1AN, ADAM17, DHRS12, ANKRD50, LYRM4, DIS3L, FKBP7, RPRD2, USP49, OGFRL1, H1-4, PDK3, RFX2, FBXO3, FBXO9,
ATP5PD, ANKRD46, KCTD9, PPM1N, RCN3, TPK1, PTPMT1, NOS1AP, UBR4, TRMT11, H2AC4, GPR155, PAQR4, MDP1, VPS11, SFN, NABP1, DNAJC30, ZNF800, WDR91, KIF20B, UBP1, YWHAE, TCHP, RNF14,
MDH2, THAP1, CEP104, ZNF391, ITGA1, ZBTB2, TLCD4-RWDD3, OSGEPL1, CHD2, SPRYD4, ERMP1, APPBP2, KYAT3, NAPG, TP53, ARHGEF3, EDRF1, CFAP418, PPEF1, RAD52, CCNI, HPD, PIAS1, TMEM186, GORAB,
TMEM232, CDC25C, SCP2, OPN3, SLC38A9, HOXD10, DNM1L, PABPN1, TBXA2R, CDADC1, RBM48, RBBP8, HEBP2, PPP4C, GNG12, TOMM22, DUSP2, H2AZ1, NUDCD1, PARN, UBC, DNAJC2, CFAP68, KARS1, IFT172,
PDK1, COPG2, HCCS, MRPL58, XPNPEP1, PFN1, ZFP62, PALS2, ZNF805, SSB, MAGED2, RPS6, RNF13, ZNF646, FBF1, GRK2, HEBP1, TMEM9B, TRIM6, MAPK8IP3, PLEKHM3, SNAPC5, LIN9, ZNG1C, FBXL16,
TOLLIP, P2RY6, MACIR, SLC35A1, LRPPRC, BCL6, STRA6, COMMD3, CNOT2, XYLT2, TRIM37, RSAD1, SLC25A43, MTMR10, CETN3, HILPDA, CSNK1E, PDIA5, SKP2, SAP30L, SNTB2, SMPD4, ACTR2, TTC7A, H1-2,
MRPL50, NR3C2, NDEL1, BORCS7-ASMT, NELFCD, ASF1B, MTX3, PSMF1, GFUS, ELP5, ATP7A, ERAP1, SLC6A6, TMEM37, CHLSN, SIN3A, ULBP1, DYNC1H1, SH3YL1, DMRTA1, ZNF143, CCDC9, HYCC1, CUL4B, ADH5,
RCOR3, SVIL, SFT2D1, NHLRC2, HSPA2, FBXL3, PLPP1, PLEKHG4, QPCTL, PMPCA, HMGN1, EME2, THAP2, RAB6A, ZNF408, ACAD9, CTDSP1, LSM14A, BECN1, FAM219B, ENG, GATAD2A, TBC1D24, HMMR, VDAC1,
BORA, BARD1, TENT5C, AKIRIN1, ZNF668, AKT2, H3C1, CCDC3, CYGB, LRRC27, CELSR2, LUC7L3, APEX2, VPS72, MXI1, FSCN1, KIFBP, NT5M, FOXP1, ZFHX2, HID1, UQCC3, CSKMT, ANKRD26, MAPKAPK5,
HIF3A, GMPPB, ZNF684, MRPL27, MRPL18, TEX10, PCBP2, FBXO31, PAWR, IKBKG, SELENOW, ZWILCH, PKN3, UFL1, FAM120AOS, OXSM, SLC27A1, ADNP, CNTD1, TRUB1, ITK, EMC9, CIRBP, BCL9, MPC2,
TPRKB, SOD1, CNKSR3, ABRAXAS1, TMEM223, AFG3L2, SNX17, H2AX, MYO9A, TNFRSF10A, CBX8, STEAP3, GTF2B, CDC50A, MBD1, C1orf50, SARAF, LRRC23, MCAT, SOX13, KDM6A, RSF1, TFB2M, DCAF12, CPM,
PTOV1, EIF2B5, SLMAP, SARS2, SCD, ACP2, TCTN1, MBTPS1, RAB34, GRK6, RBM26, OAZ1, PARD3B, FKBP4, PTPN4, ARRDC2, HMGN5, DEK, BEX3, PPP5C, BTBD7, GPHN, UBE2V2, MTPAP, BCL2L12,
RPL26, DNAJB12, MRTFB, AUTS2, ZNF440, PPM1G, TMEM234, ZC3H3, RABGAP1, RBCK1, PLEKHG5, COA4, SP1, CLCNKA, HECTD4, KDM4C, RPL7A, EIF1AD, ORC6, USH1G, QNG1, ZNF789, MARCHF6, SPCS3, SNRPF,
AZIN1, PSMB4, PLA2G4C, TRMT1L, NUSAP1, SDHAF3, CHEK2, SLC61A1, PRRG2, SAR1B, HNRNPF, TRAPPC9, VRK2, SMC2, C17orf100, PPFIA3, PSRC1, SPIN2B, TANK, HELLS, SNX11, RAC1, ZNF146, LYSMD1
